# dibenzofuran metabolic process

Organism: Dictyostelium discoideum
Source: Gene Ontology annotations
Aspect: biological process
Evidence codes: IMP mutant phenotype

The chemical reactions and pathways involving dibenzofuran, a substance composed of two benzene rings linked by one ether bond and one carbon-carbon bond. Dibenzofuran is a white crystalline solid created from the production of coal tar and used as an insecticide and an intermediate in the production of other chemicals.

Genes annotated directly (1):
- stlB (beta-ketoacyl synthase family protein): involved in, IMP PMID:36252029

Identifier: GO:0018893
Synonyms: dibenzofuran metabolism
Parent terms: is a small molecule metabolic process
